Gene list: MP:0000427 abnormal hair cycle
Species: Mus musculus
Database: Enrichr library MGI Mammalian Phenotype 2017
Set type: genes associated with a phenotype

Genes (28):
- Barx2 (BarH-like homeobox 2)
- Bdnf (brain derived neurotrophic factor)
- Bmal1 (basic helix-loop-helix ARNT like 1)
- C8ORF44-SGK3
- Clock (clock circadian regulator)
- Ctsd (cathepsin D)
- CTSV
- Dgat1 (diacylglycerol O-acyltransferase 1)
- Dsg3 (desmoglein 3)
- Edar (ectodysplasin-A receptor)
- Egfr (epidermal growth factor receptor)
- Fgf5 (fibroblast growth factor 5)
- Gata3 (GATA binding protein 3)
- Gsdma3 (gasdermin A3)
- Hr (Hr, lysine demethylase and nuclear receptor corepressor)
- Itpr3 (inositol 1,4,5-triphosphate receptor 3)
- Krt17 (keratin 17)
- Ksr1 (kinase suppressor of ras 1)
- Mysm1 (myb-like, SWIRM and MPN domains 1)
- Nsun2 (NOL1/NOP2/Sun domain family member 2)
- Prlr (prolactin receptor)
- Rassf9 (Ras association (RalGDS/AF-6) domain family (N-terminal) member 9)
- Rgn (regucalcin)
- Scd1 (stearoyl-Coenzyme A desaturase 1)
- Tmem79 (transmembrane protein 79)
- Trpv1 (transient receptor potential cation channel, subfamily V, member 1)
- Zdhhc13 (zinc finger, DHHC domain containing 13)
- Zdhhc21 (zinc finger, DHHC domain containing 21)
